Structure: P7.a
Species: Caenorhabditis elegans
Database: Alliance of Genome Resources curated wild-type expression
Description: descendent cell of P7, anterior
Identifier: WBbt:0006883
Parent terms: is a post-embryonic cell

Genes expressed here (5):
- ceh-6 (Homeobox protein ceh-6): (Nematoda Life Stage, immunohistochemistry) PMID:11171402
- cki-1 (Cyclin-dependent kinase inhibitor 1): (Nematoda Life Stage, in situ reporter) PMID:9716524
- mab-5 (Homeobox protein mab-5): (Nematoda Life Stage, immunohistochemistry) PMID:8103754
- nlp-26 (Neuropeptide-Like Protein): (L3 larva Ce, in situ reporter) PMID:32439759; (L2 larva Ce, in situ reporter) PMID:32439759
- ref-2 (Zinc finger transcription factor ref-2): (Nematoda Life Stage, immunohistochemistry) PMID:12091304
